regulation of cardiac muscle cell action potential involved in regulation of contraction
Homo sapiens, Harmonizome dataset GO Biological Process Annotations

Any process that modulates the frequency, rate or extent of action potential creation, propagation or termination in a cardiac muscle cell contributing to the regulation of its contraction. (Gene Ontology, GO_0098909)

Link: http://amigo.geneontology.org/amigo/term/GO:0098909
Set type: biological process
Association: gene-biological process associations from curated gene annotations
Measurement: association by literature curation

Genes (12):
RYR2, CAMK2D, DSC2, CTNNA3, DSG2, DSP, ATP2A2, CAV1, PKP2, ANK2, GJA5, JUP
